Neurospora crassa OR74A: curated Gene Ontology annotations (part 1 of 2)
Source: UniProt-GOA
Evidence codes: EXP inferred from experiment; IC inferred by curator; IDA direct assay; IMP mutant phenotype; IPI physical interaction; ISS sequence or structural similarity; NAS non-traceable author statement; TAS traceable author statement

ER to Golgi ceramide transport (biological process, GO:0035621)
- svf-1 (Ceramide-binding protein svf-1): involved in, ISS

Group I intron splicing (biological process, GO:0000372)
- cyt-18 (Tyrosine--tRNA ligase, mitochondrial): involved in, IDA PMID:8648621

Mo-molybdopterin cofactor biosynthetic process (biological process, GO:0006777)
- nit-8 (Molybdopterin synthase catalytic subunit): involved in, ISS

RNA folding (biological process, GO:0034337)
- cyt-18: involved in, IDA PMID:8648621

calcium import into the mitochondrion (biological process, GO:0036444)
- mcu (Calcium uniporter protein, mitochondrial): involved in, IDA PMID:29954988

canonical glycolysis (biological process, GO:0061621)
- pgi-1 (Glucose-6-phosphate isomerase): involved in, ISS

carotene biosynthetic process (biological process, GO:0016120)
- al-2 (Bifunctional lycopene cyclase/phytoene synthase): involved in, IDA PMID:11862485; involved in, IDA PMID:16928467

carotenoid biosynthetic process (biological process, GO:0016117)
- al-2: involved in, IDA PMID:11862485
- ylo-1 (Beta-apo-4'-carotenal oxygenase): involved in, IDA PMID:18627463
- al-1 (Phytoene desaturase): involved in, IDA PMID:11017770

carotenoid metabolic process (biological process, GO:0016116)
- cao-1 (Carotenoid cleavage oxygenase 1): NOT involved in, IDA PMID:23893079

cell wall macromolecule catabolic process (biological process, GO:0016998)
- fae-1 (Feruloyl esterase B): involved in, ISS PMID:11082184

cellulose catabolic process (biological process, GO:0030245)
- gh61-4 (Lytic polysaccharide monooxygenase NCU01050): involved in, IDA PMID:22004347; involved in, IDA PMID:22188218; involved in, IDA PMID:24350607
- NCU09425 (Cellobionic acid phosphorylase): involved in, TAS PMID:24055472

conidium formation (biological process, GO:0048315)
- cat-1 (Catalase-1): involved in, IDA PMID:11728803

deoxyribonucleotide biosynthetic process (biological process, GO:0009263)
- rnr-1 (Ribonucleoside-diphosphate reductase large chain): involved in, ISS

dolichol-linked oligosaccharide biosynthetic process (biological process, GO:0006488)
- alg-8 (Dolichyl pyrophosphate Glc1Man9GlcNAc2 alpha-1,3-glucosyltransferase): involved in, ISS

double-strand break repair via classical nonhomologous end joining (biological process, GO:0097680)
- mus-53 (DNA ligase 4): involved in, ISS

error-free postreplication DNA repair (biological process, GO:0042275)
- mus-41 (DNA-dependent ATPase/E3 ubiquitin-protein ligase rad5): involved in, ISS

glucose 6-phosphate metabolic process (biological process, GO:0051156)
- pgi-1: involved in, ISS

glycogen biosynthetic process (biological process, GO:0005978)
- gnn (Glycogenin): involved in, IDA PMID:15811343; involved in, IMP PMID:15680913

iron-sulfur cluster assembly (biological process, GO:0016226)
- nar-1 (Cytosolic Fe-S cluster assembly factor nar-1): involved in, ISS

isoprenoid metabolic process (biological process, GO:0006720)
- al-3 (Geranylgeranyl pyrophosphate synthase): involved in, ISS

membraneless organelle assembly (biological process, GO:0140694)
- frq (Frequency clock protein): involved in, IDA PMID:38526948

mitochondrial electron transport, ubiquinol to cytochrome c (biological process, GO:0006122)
- qcr7 (Cytochrome b-c1 complex subunit 7): involved in, IDA PMID:3015618

mitochondrial magnesium ion transmembrane transport (biological process, GO:0045016)
- mrs2 (Mitochondrial inner membrane magnesium transporter mrs2): involved in, ISS

mitochondrial respiratory chain complex I assembly (biological process, GO:0032981)
- cia30 (Complex I intermediate-associated protein 30, mitochondrial): involved in, NAS PMID:9769214

mitotic sister chromatid biorientation (biological process, GO:1990758)
- kpr-1 (Probable kinetochore protein ndc80): involved in, ISS

molybdate ion export from vacuole (biological process, GO:0090414)
- mot-1 (Molybdate transporter 1): involved in, IMP PMID:36240974

negative regulation of conidium formation (biological process, GO:0075308)
- dcc-1 (Development and carotenogenesis control-1 protein): involved in, IMP PMID:22058142

nuclear-transcribed mRNA catabolic process, nonsense-mediated decay (biological process, GO:0000184)
- prd-6 (Regulator of nonsense transcripts 1 homolog): involved in, ISS

peptide catabolic process (biological process, GO:0043171)
- ara-1 (Leucine aminopeptidase 2): involved in, ISS

polysaccharide catabolic process (biological process, GO:0000272)
- gh61-4: involved in, IC PMID:22004347; involved in, IC PMID:22188218; involved in, IC PMID:24350607

positive regulation of RNA splicing (biological process, GO:0033120)
- cyt-18: involved in, IDA PMID:8648621

positive regulation of chemotaxis (biological process, GO:0050921)
- nim-1 (G2-specific protein kinase nim-1): involved in, IDA PMID:16129513

protein N-linked glycosylation (biological process, GO:0006487)
- alg-8: involved in, ISS

protein histidyl modification to diphthamide (biological process, GO:0017183)
- cbr1 (NADH-cytochrome b5 reductase 1): involved in, ISS
- dph-1 (2-(3-amino-3-carboxypropyl)histidine synthase subunit 1): involved in, ISS
- dph-5 (Diphthine methyl ester synthase): involved in, ISS
- dph-2 (2-(3-amino-3-carboxypropyl)histidine synthase subunit 2): involved in, ISS
- dph-3 (Diphthamide biosynthesis protein 3): involved in, ISS

protein homotetramerization (biological process, GO:0051289)
- mcu: involved in, IDA PMID:29954988

protein import into peroxisome matrix, docking (biological process, GO:0016560)
- PEX33 (Peroxisomal membrane protein pex-33): involved in, IMP PMID:20728240
- PEX13 (Peroxisomal membrane protein PEX13): involved in, IC PMID:17461798
- PEX14 (Peroxisomal membrane protein PEX14): involved in, IMP PMID:20728240; involved in, IMP PMID:17461798

proteolysis (biological process, GO:0006508)
- cym-1 (Presequence protease, mitochondrial): involved in, ISS

replication fork reversal (biological process, GO:0071932)
- mus-41: involved in, ISS

rescue of stalled cytosolic ribosome (biological process, GO:0072344)
- rkr-1 (E3 ubiquitin-protein ligase listerin): involved in, IMP PMID:27385828

response to light stimulus (biological process, GO:0009416)
- nop-1 (Opsin-1): involved in, NAS PMID:12403457

response to oxidative stress (biological process, GO:0006979)
- cat-1: involved in, TAS PMID:11728803

response to pheromone (biological process, GO:0019236)
- ccg-4 (Clock-controlled pheromone ccg-4): involved in, IDA PMID:12139624

ribosome-associated ubiquitin-dependent protein catabolic process (biological process, GO:1990116)
- rkr-1: involved in, IMP PMID:27385828

sister chromatid biorientation (biological process, GO:0031134)
- kpr-3 (Probable kinetochore protein spc24): involved in, ISS

sphingolipid biosynthetic process (biological process, GO:0030148)
- gsl-3 (3-ketodihydrosphingosine reductase gsl-3): involved in, ISS

tRNA modification (biological process, GO:0006400)
- rgt-1 (tRNA(His) guanylyltransferase): involved in, ISS

tRNA processing (biological process, GO:0008033)
- rgt-1: involved in, ISS

tRNA wobble base 5-methoxycarbonylmethyl-2-thiouridinylation (biological process, GO:0002926)
- cbr1: involved in, ISS
- dph-3: involved in, ISS

transcription initiation-coupled chromatin remodeling (biological process, GO:0045815)
- crf1-1 (Chromatin remodeling protein swr-1): involved in, ISS

translational attenuation (biological process, GO:0009386)
- P22702 (Arginine attenuator peptide): involved in, IDA PMID:9819438

translational termination (biological process, GO:0006415)
- NCU00410 (eRF1/Pelota-like N-terminal domain-containing protein): involved in, IDA PMID:31410471

translesion synthesis (biological process, GO:0019985)
- mus-41: involved in, ISS

vacuolar acidification (biological process, GO:0007035)
- vma-8 (V-type proton ATPase subunit D): involved in, IDA PMID:10340846

15-cis-phytoene synthase activity (molecular function, GO:0046905)
- al-2: enables, IDA (part of carotenoid biosynthetic process; has input 2-trans,6-trans,10-trans-geranylgeranyl diphosphate(3-); has output 15-cis-phytoene) PMID:11862485; enables, IDA PMID:16928467

2-(3-amino-3-carboxypropyl)histidine synthase activity (molecular function, GO:0090560)
- dph-1: enables, ISS; contributes to, ISS
- dph-2: contributes to, ISS

3'-5' DNA helicase activity (molecular function, GO:0043138)
- mph1 (ATP-dependent DNA helicase mph1): enables, ISS

3-dehydroquinate dehydratase activity (molecular function, GO:0003855)
- qa-2 (Catabolic 3-dehydroquinase): enables, EXP PMID:8257437; enables, EXP PMID:126226

3-dehydroshikimate dehydratase activity (molecular function, GO:0046565)
- qa-4 (3-dehydroshikimate dehydratase): enables, EXP PMID:149131

3-dehydrosphinganine reductase activity (molecular function, GO:0047560)
- gsl-3: enables, ISS

3-hydroxyisobutyryl-CoA hydrolase activity (molecular function, GO:0003860)
- ehd3 (Small ribosomal subunit protein mS47): enables, ISS

4 iron, 4 sulfur cluster binding (molecular function, GO:0051539)
- dph-1: enables, ISS
- dph-2: enables, ISS

5'-3' DNA helicase activity (molecular function, GO:0043139)
- chl1 (ATP-dependent DNA helicase chl1): enables, ISS

5'-3' RNA polymerase activity (molecular function, GO:0034062)
- acr-2 (DNA-directed RNA polymerase I subunit RPA2): enables, ISS

5-aminolevulinate synthase activity (molecular function, GO:0003870)
- alv-1 (5-aminolevulinate synthase, mitochondrial): enables, ISS

ATP hydrolysis activity (molecular function, GO:0016887)
- prd-6: enables, ISS
- chl1: enables, ISS
- cyt-19 (ATP-dependent RNA helicase cyt-19, mitochondrial): enables, EXP PMID:25002474
- pex-6 (Peroxisomal ATPase PEX6): enables, ISS
- mph1: enables, ISS
- spb-4 (ATP-dependent rRNA helicase spb-4): enables, ISS
- crf2-1 (Chromatin-remodeling ATPase INO80): enables, ISS
- crf1-1: enables, ISS
- act (Actin): enables, ISS
- grp78 (Endoplasmic reticulum chaperone BiP): enables, ISS
- mus-41: enables, ISS

ATP-dependent H2AZ histone chaperone activity (molecular function, GO:0140849)
- crf1-1: enables, ISS

ATP-dependent activity, acting on DNA (molecular function, GO:0008094)
- mus-41: enables, ISS

ATP:ADP antiporter activity (molecular function, GO:0005471)
- aac (ADP/ATP translocase): enables, ISS

DNA ligase (ATP) activity (molecular function, GO:0003910)
- mus-53: enables, ISS

FAD binding (molecular function, GO:0071949)
- nit-3 (Nitrate reductase [NADPH]): enables, ISS

FMN reductase (NADPH) activity (molecular function, GO:0052873)
- aro-2 (Chorismate synthase aro-2): enables, EXP PMID:11526120; enables, EXP PMID:4146266; enables, EXP PMID:18279385

GDP-Man:Man(1)GlcNAc(2)-PP-Dol alpha-1,3-mannosyltransferase activity (molecular function, GO:0004378)
- alg-2 (Alpha-1,3/1,6-mannosyltransferase alg-2): enables, ISS

GDP-Man:Man(2)GlcNAc(2)-PP-Dol alpha-1,6-mannosyltransferase activity (molecular function, GO:0102704)
- alg-2: enables, ISS

GDP-Man:Man(3)GlcNAc(2)-PP-Dol alpha-1,2-mannosyltransferase activity (molecular function, GO:0004377)
- alg-11 (GDP-Man:Man(3)GlcNAc(2)-PP-Dol alpha-1,2-mannosyltransferase): enables, ISS

GTPase activity (molecular function, GO:0003924)
- ras-1 (Protein ras-1): enables, ISS
- cot-3 (Elongation factor 2): enables, ISS
- tba-1 (Tubulin alpha-A chain): enables, ISS
- tba-2 (Tubulin alpha-B chain): enables, ISS
- ras-2 (Protein ras-2): enables, ISS

L-arabinitol 4-dehydrogenase activity (molecular function, GO:0050019)
- ard-1 (L-arabinitol 4-dehydrogenase): enables, IDA PMID:17938906

L-histidine N(alpha)-methyltransferase activity (molecular function, GO:0052706)
- egt-1 (Ergothioneine biosynthesis protein 1): enables, EXP PMID:5484456

NADH dehydrogenase activity (molecular function, GO:0003954)
- cbr1: enables, ISS

NADP binding (molecular function, GO:0050661)
- erg-3 (Delta(14)-sterol reductase): enables, ISS

NADP+ nucleosidase activity (molecular function, GO:0050135)
- NCU07948 (Conidial surface nicotinamide adenine dinucleotide glycohydrolase): enables, EXP PMID:33712585; enables, EXP PMID:14814150; enables, EXP PMID:9787786

NADPH binding (molecular function, GO:0070402)
- gsl-3: enables, ISS

RNA NAD+-cap (NAD+-forming) hydrolase activity (molecular function, GO:0110152)
- rai1 (Decapping nuclease RAI1): enables, ISS

RNA binding (molecular function, GO:0003723)
- cyt-18: enables, IDA PMID:8648621
- set-1 (Histone-lysine N-methyltransferase, H3 lysine-4 specific): enables, ISS

UDP-glucose:hexose-1-phosphate uridylyltransferase activity (molecular function, GO:0008108)
- gal-7 (Galactose-1-phosphate uridylyltransferase): enables, ISS

adenylate cyclase activity (molecular function, GO:0004016)
- cr-1 (Adenylate cyclase): enables, EXP PMID:1680356

aldehyde dehydrogenase (NAD+) activity (molecular function, GO:0004029)
- ylo-1: enables, IDA (part of carotenoid biosynthetic process; has input 4'-apo-beta-carotenal; has output neurosporaxanthin) PMID:18627463

all-trans retinal binding (molecular function, GO:0005503)
- nop-1: enables, IDA PMID:10571987

alpha,alpha-trehalase activity (molecular function, GO:0004555)
- treB (Cytosolic neutral trehalase): enables, ISS

alpha-1,4-glucan glucosyltransferase (UDP-glucose donor) activity (molecular function, GO:0004373)
- gsy-1 (Glycogen [starch] synthase): enables, ISS

alpha-ketoglutarate-dependent xanthine dioxygenase activity (molecular function, GO:0097641)
- xan-1 (Alpha-ketoglutarate-dependent xanthine dioxygenase xan-1): enables, EXP PMID:15948966

aminopeptidase activity (molecular function, GO:0004177)
- ara-1: enables, ISS

arginase activity (molecular function, GO:0004053)
- aga-1 (Arginase): enables, ISS

aryl-aldehyde dehydrogenase (NADP+) activity (molecular function, GO:0047683)
- NCU05000 (Carboxylic acid reductase): enables, EXP PMID:11946054; enables, EXP PMID:27917101; enables, EXP PMID:29515539

arylacetonitrilase activity (molecular function, GO:0047428)
- B23G1.100 (Arylacetonitrilase): enables, EXP PMID:21892598; enables, EXP PMID:20882316; enables, EXP PMID:23475593

aspartate carbamoyltransferase activity (molecular function, GO:0004070)
- pyr-3 (Multifunctional protein pyr-3): enables, EXP PMID:5432004; enables, EXP PMID:5472708

beta-glucuronidase activity (molecular function, GO:0004566)
- NCU00937 (Beta-glucuronidase): enables, EXP PMID:18377882

calcium channel activity (molecular function, GO:0005262)
- mcu: enables, IDA PMID:29954988

carbamoyl-phosphate synthase (ammonia) activity (molecular function, GO:0004087)
- pyr-3: enables, EXP PMID:189179; enables, EXP PMID:5432004
- arg-3 (Carbamoyl phosphate synthase arginine-specific large chain, mitochondrial): enables, EXP PMID:5857367; enables, EXP PMID:6243618

carbamoyl-phosphate synthase (glutamine-hydrolyzing) activity (molecular function, GO:0004088)
- arg-2 (Carbamoyl phosphate synthase arginine-specific small chain): enables, EXP PMID:6243618
- pyr-3: enables, EXP PMID:189179; enables, EXP PMID:5432004; enables, EXP PMID:5472708
- arg-3: enables, EXP PMID:6243618

catalase activity (molecular function, GO:0004096)
- cat-1: enables, IDA PMID:11728803

cellobiose dehydrogenase (acceptor) activity (molecular function, GO:0047735)
- cdh-1 (CBM1 domain-containing protein): enables, IDA PMID:21216904

cellulase activity (molecular function, GO:0008810)
- gh5-1 (Endoglucanase gh5-1): enables, EXP PMID:20826217

ceramide binding (molecular function, GO:0097001)
- svf-1: enables, ISS

chorismate synthase activity (molecular function, GO:0004107)
- aro-2: enables, EXP PMID:4155270; enables, EXP PMID:11526120; enables, EXP PMID:8971708

copper ion binding (molecular function, GO:0005507)
- gh61-4: enables, IDA PMID:28004877; enables, IDA PMID:28177316; enables, IDA PMID:36507176

cyanide hydratase activity (molecular function, GO:0030196)
- cnh-1 (Cyanide hydratase): enables, EXP PMID:18587571

cysteine synthase activity (molecular function, GO:0004124)
- cys-17 (Cysteine synthase 1): enables, ISS
- cys-12 (Cysteine synthase 2): enables, ISS

cysteine synthase activity, acting on O-succinyl-L-serine (molecular function, GO:0141223)
- cys-17: enables, ISS

cytochrome-b5 reductase activity, acting on NAD(P)H (molecular function, GO:0004128)
- cbr1: enables, ISS

cytochrome-b5 reductase activity, acting on NADH (molecular function, GO:0090524)
- cbr1: enables, ISS

cytochrome-c oxidase activity (molecular function, GO:0004129)
- cox-2 (Cytochrome c oxidase subunit 2): enables, ISS
- cox-1 (Cytochrome c oxidase subunit 1): enables, ISS
- cox-3 (Cytochrome c oxidase subunit 3): enables, ISS

cytochrome-c peroxidase activity (molecular function, GO:0004130)
- ccp-1 (Cytochrome c peroxidase, mitochondrial): enables, ISS

dol-P-Man:Man(5)GlcNAc(2)-PP-Dol alpha-1,3-mannosyltransferase activity (molecular function, GO:0052925)
- alg-3 (Dol-P-Man:Man(5)GlcNAc(2)-PP-Dol alpha-1,3-mannosyltransferase): enables, ISS

dolichyl pyrophosphate Glc1Man9GlcNAc2 alpha-1,3-glucosyltransferase activity (molecular function, GO:0042283)
- alg-8: enables, ISS

dolichyl pyrophosphate Glc2Man9GlcNAc2 alpha-1,2-glucosyltransferase activity (molecular function, GO:0106073)
- alg-10 (Dol-P-Glc:Glc(2)Man(9)GlcNAc(2)-PP-Dol alpha-1,2-glucosyltransferase): enables, ISS

double-stranded DNA helicase activity (molecular function, GO:0036121)
- prd-6: enables, ISS

endopolyphosphatase activity (molecular function, GO:0000298)
- epp-1 (Endopolyphosphatase): enables, ISS

epoxide hydrolase activity (molecular function, GO:0004301)
- ara-1: enables, ISS

ferrous iron binding (molecular function, GO:0008198)
- dph-3: enables, ISS

feruloyl esterase activity (molecular function, GO:0030600)
- faeD-3.544 (Feruloyl esterase D): enables, EXP PMID:14595525
- fae-1: enables, ISS PMID:11082184

flavin-dependent sulfhydryl oxidase activity (molecular function, GO:0016971)
- ero-1 (Endoplasmic reticulum oxidoreductin-1): enables, ISS

geranylgeranyl diphosphate synthase activity (molecular function, GO:0004311)
- al-3: enables, ISS

glucose-6-phosphate 1-epimerase activity (molecular function, GO:0047938)
- pgi-1: enables, ISS

glucose-6-phosphate isomerase activity (molecular function, GO:0004347)
- pgi-1: enables, ISS

glutathione-disulfide reductase (NADPH) activity (molecular function, GO:0004362)
- gtr-1 (Glutathione reductase): enables, ISS

glycogenin glucosyltransferase activity (molecular function, GO:0008466)
- gnn: enables, IDA PMID:15680913; enables, IDA PMID:15811343

heme binding (molecular function, GO:0020037)
- B18P24.060 (Succinate dehydrogenase [ubiquinone] cytochrome b small subunit, mitochondrial): enables, ISS
- cat-1: enables, IDA PMID:15342250

hercynylcysteine sulfoxide lyase activity (ergothioneine-forming) (molecular function, GO:1990411)
- egt-2 (Hercynylcysteine sulfoxide lyase): enables, EXP PMID:29503207; enables, EXP PMID:25275953

hercynylcysteine sulfoxide synthase activity (molecular function, GO:0061686)
- egt-1: enables, EXP PMID:4276459; enables, EXP PMID:25275953

hexosyltransferase activity (molecular function, GO:0016758)
- NCU09425: enables, IDA PMID:24055472

histone H3K4 trimethyltransferase activity (molecular function, GO:0140999)
- set-1: enables, ISS

histone H3K9 trimethyltransferase activity (molecular function, GO:0140949)
- dim-5 (Histone-lysine N-methyltransferase, H3 lysine-9 specific dim-5): enables, EXP PMID:12887903; enables, EXP PMID:12679815; enables, EXP PMID:12372305

histone acetyltransferase activity (molecular function, GO:0004402)
- esa-1 (Histone acetyltransferase esa-1): enables, ISS

holocytochrome-c synthase activity (molecular function, GO:0004408)
- cyt-2 (Holocytochrome-c synthase): enables, EXP PMID:2572587

hydroquinone:oxygen oxidoreductase activity (molecular function, GO:0052716)
- lacc (Laccase): enables, ISS

identical protein binding (molecular function, GO:0042802)
- cyt-18: enables, IPI with UniProtKB:P12063 PMID:18172503; enables, IPI with UniProtKB:P12063 PMID:25536042
- mcu: enables, IPI with UniProtKB:Q7S4I4 PMID:29954988
- cfp (Pyruvate decarboxylase): enables, IPI with UniProtKB:P33287 PMID:22077835

inositol hexakisphosphate 3-phosphatase activity (molecular function, GO:0016158)
- pht-1 (Phytase A): enables, EXP PMID:16630256

iron chaperone activity (molecular function, GO:0034986)
- dph-3: enables, ISS

iron ion binding (molecular function, GO:0005506)
- cao-1: enables, IDA PMID:28493664

iron-sulfur cluster binding (molecular function, GO:0051536)
- nar-1: enables, ISS

isocitrate lyase activity (molecular function, GO:0004451)
- acu-3 (Isocitrate lyase): enables, ISS

lycopene beta cyclase activity (molecular function, GO:0045436)
- al-2: enables, IDA PMID:11862485; enables, IDA PMID:16928467

mRNA dihydrouridine synthase activity (molecular function, GO:0106414)
- dus-3 (tRNA-dihydrouridine(47) synthase [NAD(P)(+)]): enables, ISS

magnesium ion transmembrane transporter activity (molecular function, GO:0015095)
- mrs2: enables, ISS

mating pheromone activity (molecular function, GO:0000772)
- ccg-4: enables, IDA PMID:12139624

metalloendopeptidase activity (molecular function, GO:0004222)
- pep (Mitochondrial-processing peptidase subunit beta): enables, ISS

methionine adenosyltransferase activity (molecular function, GO:0004478)
- eth-1 (S-adenosylmethionine synthase): enables, EXP PMID:8849888

methylisocitrate lyase activity (molecular function, GO:0046421)
- acu-3: enables, ISS

microtubule binding (molecular function, GO:0008017)
- kpr-1: enables, ISS
- kpr-2 (Probable kinetochore protein nuf2): enables, ISS

microtubule lateral binding (molecular function, GO:0099609)
- kin (Kinesin heavy chain): enables, IMP PMID:15147841

molecular condensate scaffold activity (molecular function, GO:0140693)
- frq: enables, IDA PMID:38526948

molybdate ion transmembrane transporter activity (molecular function, GO:0015098)
- mot-1: enables, IMP PMID:36240974

molybdenum ion binding (molecular function, GO:0030151)
- nit-3: enables, ISS

molybdopterin synthase activity (molecular function, GO:0030366)
- nit-8: contributes to, ISS

monooxygenase activity (molecular function, GO:0004497)
- gh61-4: enables, IDA PMID:22004347; enables, IDA PMID:22188218; enables, IDA PMID:24350607

nitrilase activity (molecular function, GO:0000257)
- B23G1.100: enables, EXP PMID:23475593; enables, EXP PMID:20882316; enables, EXP PMID:21892598

obsolete resveratrol binding (molecular function, GO:1905594)
- cao-1: enables, IDA PMID:28493664

ornithine decarboxylase activity (molecular function, GO:0004586)
- spe-1 (Ornithine decarboxylase): enables, ISS

oxidoreductase activity, acting on paired donors, with incorporation or reduction of molecular oxygen (molecular function, GO:0016705)
- gh61-4: enables, IDA PMID:22004347; enables, IDA PMID:22188218; enables, IDA PMID:24350607

oxidoreductase activity, acting on single donors with incorporation of molecular oxygen, incorporation of two atoms of oxygen (molecular function, GO:0016702)
- cao-1: enables, IDA PMID:23893079; enables, IDA PMID:28493664

oxygen binding (molecular function, GO:0019825)
- gh61-4: enables, IDA PMID:28004877; enables, IDA PMID:28177316; enables, IDA PMID:36507176

palmitoyl-(protein) hydrolase activity (molecular function, GO:0008474)
- B2J23.070 (Acyl-protein thioesterase 1): enables, ISS

peptide 2-hydroxyisobutyryltransferase activity (molecular function, GO:0106226)
- esa-1: enables, ISS

peptide crotonyltransferase activity (molecular function, GO:0140064)
- esa-1: enables, ISS

peptidyl-prolyl cis-trans isomerase activity (molecular function, GO:0003755)
- fkr-4 (FK506-binding protein 4): enables, ISS

phosphatidyl-N-methylethanolamine N-methyltransferase activity (molecular function, GO:0000773)
- chol-2 (Phosphatidyl-N-methylethanolamine N-methyltransferase): enables, EXP PMID:6060457

phosphatidylethanolamine N-methyltransferase activity (molecular function, GO:0004608)
- chol-1 (Phosphatidylethanolamine N-methyltransferase): enables, EXP PMID:6016609

phosphoglycerate kinase activity (molecular function, GO:0004618)
- pgk-1 (Phosphoglycerate kinase): enables, ISS

phytoene dehydrogenase activity (molecular function, GO:0016166)
- al-1: enables, IDA (part of carotenoid biosynthetic process; has input lycopene; has output all-trans-3,4-didehydrolycopene) PMID:11017770; enables, IDA (part of carotenoid biosynthetic process; has input neurosporene; has output lycopene) PMID:11017770; enables, IDA (part of carotenoid biosynthetic process; has input zeta-carotene; has output neurosporene) PMID:11017770

protein binding (molecular function, GO:0005515)
- dim-2 (DNA (cytosine-5-)-methyltransferase): enables, IPI with UniProtKB:Q1K612 PMID:22504884
- hh3 (Histone H3): enables, IPI with UniProtKB:Q8X225 PMID:12887903
- par-2 (PAN2-PAN3 deadenylation complex subunit pan3): enables, IPI with UniProtKB:P0C581 PMID:24880343
- wc-2 (White collar 2 protein): enables, IPI with UniProtKB:Q01371 PMID:19427309; enables, IPI with UniProtKB:Q01371 PMID:20733070; enables, IPI with UniProtKB:Q01371 PMID:20807745
- tom40 (Mitochondrial import receptor subunit tom40): enables, IPI with UniProtKB:Q07812 PMID:17635912
- oli (ATP synthase subunit 9, mitochondrial): enables, IPI with UniProtKB:Q02776 PMID:24462684
- frq: enables, IPI with UniProtKB:Q873J5 PMID:20807745
- hpo (Chromo domain-containing protein): enables, IPI with UniProtKB:Q3Y3Z1 PMID:22504884
- gnn: enables, IPI with UniProtKB:O93869 PMID:15811343
- par-1 (PAN2-PAN3 deadenylation complex catalytic subunit pan2): enables, IPI with UniProtKB:Q7SDP4 PMID:24880343
- gsy-1: enables, IPI with UniProtKB:V5ILS6 PMID:15811343
- dim-5: enables, IPI with UniProtKB:P07041 PMID:12887903; enables, IPI with UniProtKB:Q96UA9 PMID:20404183
- wc-1 (White collar 1 protein): enables, IPI with UniProtKB:P78714 PMID:19427309; enables, IPI with UniProtKB:P78714 PMID:20733070; enables, IPI with UniProtKB:Q9C3Y6 PMID:20733070
